# NLS-dependent protein nuclear import complex

Organism: Bos taurus
Source: Gene Ontology annotations
Aspect: cellular component
Evidence codes: IBA biological aspect of ancestor; IEA electronic annotation

A dimer consisting of an alpha and a beta-subunit that imports proteins with an NLS into the nucleus through a nuclear pore.

Genes annotated directly (7):
- KPNA1 (karyopherin subunit alpha 1): part of, IBA
- KPNA4 (karyopherin subunit alpha 4): part of, IEA
- KPNA5 (karyopherin subunit alpha 5): part of, IBA
- KPNA6 (karyopherin subunit alpha 6): part of, IBA; IEA
- KPNA7 (karyopherin subunit alpha 7): part of, IBA
- KPNB1 (karyopherin subunit beta 1): part of, IEA
- SNUPN (snurportin 1): part of, IEA

Identifier: GO:0042564
Parent terms: is a nucleocytoplasmic transport complex
